Organism: Drosophila melanogaster
Source: Alliance of Genome Resources curated wild-type expression (part 4 of 4)

Genes expressed here, continued:
- RanGAP: (embryonic stage 13, RNA in situ); (embryonic stage 14, RNA in situ); 2 more
- rau: (embryonic stage 16, RNA in situ); (embryonic stage 14, RNA in situ); 2 more
- Rbf: (embryonic stage 16, RNA in situ); (embryonic stage 14, RNA in situ); 2 more
- Rbf2: (embryonic stage 15, RNA in situ); (embryonic stage 14, RNA in situ); 2 more
- Rbp6: (embryonic stage 16, RNA in situ); (embryonic stage 15, RNA in situ); 2 more
- Rbpn-5: (embryonic stage 14, RNA in situ); (embryonic stage 13, RNA in situ); 2 more
- Rca1: (embryonic stage 15, RNA in situ); (embryonic stage 14, RNA in situ); 2 more
- Rcc1: (embryonic stage 13, RNA in situ); (embryonic stage 16, RNA in situ); 2 more
- rdo: (embryonic stage 14, RNA in situ); (embryonic stage 16, RNA in situ); 2 more
- ReepA: (embryonic stage 16, RNA in situ); (embryonic stage 14, RNA in situ); 2 more
- Ref1: (embryonic stage 14, RNA in situ); (embryonic stage 15, RNA in situ); 2 more
- Reph: (embryonic stage 13, RNA in situ); (embryonic stage 14, RNA in situ); 2 more
- repo: (embryonic stage 16, RNA in situ); (embryonic stage 13, RNA in situ); 2 more
- REPTOR: (embryonic stage 16, RNA in situ); (embryonic stage 15, RNA in situ) PMID:17672901; 3 more
- REPTOR-BP: (embryonic stage 14, RNA in situ); (embryonic stage 16, RNA in situ); 2 more
- retn: (embryonic stage 15, immunohistochemistry) PMID:8622680; (embryonic stage 16, immunohistochemistry) PMID:8622680; 2 more
- Rfx (Rfx): (embryonic stage 15, RNA in situ); (embryonic stage 16, RNA in situ); 7 more
- rg (rugose): (embryonic stage 13, RNA in situ); (embryonic stage 15, RNA in situ); 2 more
- Rho1: (embryonic stage 15, RNA in situ); (embryonic stage 14, RNA in situ); 2 more
- RhoBTB: (embryonic stage 14, RNA in situ); (embryonic stage 13, RNA in situ); 2 more
- RhoGAP1A: (embryonic stage 15, RNA in situ); (embryonic stage 16, RNA in situ); 2 more
- RhoGAP68F: (embryonic stage 14, RNA in situ) PMID:22110359; (embryonic stage 15, RNA in situ) PMID:22110359; 3 more
- RhoGAP71E: (embryonic stage 14, RNA in situ); (embryonic stage 16, RNA in situ); 2 more
- RhoGEF3: (embryonic stage 13, RNA in situ); (embryonic stage 16, RNA in situ); 2 more
- RhoGEF4: (embryonic stage 16, RNA in situ); (embryonic stage 13, RNA in situ); 2 more
- Rif1: (embryonic stage 13, RNA in situ); (embryonic stage 14, RNA in situ); 2 more
- Rilpl: (embryonic stage 13, RNA in situ); (embryonic stage 15, RNA in situ); 2 more
- rl: (embryonic stage 14, RNA in situ); (embryonic stage 13, RNA in situ); 2 more
- rngo: (embryonic stage 14, RNA in situ); (embryonic stage 15, RNA in situ); 2 more
- Rnp4F: (embryonic stage 14, RNA in situ); (embryonic stage 13, RNA in situ); 3 more
- RnpS1: (embryonic stage 13, RNA in situ); (embryonic stage 14, RNA in situ); 2 more
- RnrL: (embryonic stage 14, RNA in situ); (embryonic stage 15, RNA in situ); 2 more
- RnrS: (embryonic stage 14, RNA in situ); (embryonic stage 13, RNA in situ) PMID:10228158; 3 more
- ro: (embryonic stage 15, RNA in situ); (embryonic stage 13, RNA in situ); 2 more
- Rop: (embryonic stage 16, RNA in situ); (embryonic stage 13, RNA in situ); 2 more
- rost: (embryonic stage 16, northern) PMID:9230076; (embryonic stage 17, northern) PMID:9230076
- row (relative of woc): (embryonic stage 13, RNA in situ); (embryonic stage 16, RNA in situ); 2 more
- RPA1: (embryonic stage 16, RNA in situ); (embryonic stage 14, RNA in situ); 2 more
- RPA2: (embryonic stage 14, RNA in situ); (embryonic stage 16, RNA in situ); 2 more
- Rpn11: (embryonic stage 16, RNA in situ); (embryonic stage 14, RNA in situ); 2 more
- Rpn2: (embryonic stage 14, RNA in situ); (embryonic stage 15, RNA in situ); 2 more
- Rpn8: (embryonic stage 16, RNA in situ); (embryonic stage 13, RNA in situ); 2 more
- rpr: (embryonic stage 13, RNA in situ); (embryonic stage 16, RNA in situ); 2 more
- RpS12: (embryonic stage 16, RNA in situ); (embryonic stage 15, RNA in situ); 2 more
- Rpt2: (embryonic stage 13, RNA in situ) PMID:16410550; (embryonic stage 12, RNA in situ) PMID:16410550; 2 more
- Rpt3R (Regulatory particle triple-A ATPase 3-related): (embryonic stage 14, RNA in situ); (embryonic stage 16, RNA in situ); 2 more
- Rpt6: (embryonic stage 16, RNA in situ); (embryonic stage 14, RNA in situ); 2 more
- Rrp1: (embryonic stage 13, RNA in situ); (embryonic stage 14, RNA in situ); 2 more
- Rsf1: (embryonic stage 14, RNA in situ); (embryonic stage 16, RNA in situ); 2 more
- rump: (embryonic stage 13, RNA in situ); (embryonic stage 16, RNA in situ); 2 more
- run: (embryonic stage 13, RNA in situ); (embryonic stage 15, RNA in situ); 2 more
- rux: (embryonic stage 15, RNA in situ); (embryonic stage 14, RNA in situ); 2 more
- Rx: (embryonic stage 14, RNA in situ); (embryonic stage 16, immunohistochemistry) PMID:31271353; 4 more
- S: (embryonic stage 15, RNA in situ); (embryonic stage 14, RNA in situ); 2 more
- Sac1: (embryonic stage 13, RNA in situ); (embryonic stage 14, RNA in situ); 2 more
- salm: (embryonic stage 13, RNA in situ); (embryonic stage 15, RNA in situ); 2 more
- salr: (embryonic stage 14, RNA in situ); (embryonic stage 15, RNA in situ); 2 more
- Sap-r (Saposin-related): (embryonic stage 14, RNA in situ); (embryonic stage 16, RNA in situ); 2 more
- sbb (scribbler): (embryonic stage 14, RNA in situ); (embryonic stage 15, RNA in situ); 2 more
- SC35: (embryonic stage 14, RNA in situ); (embryonic stage 16, RNA in situ); 2 more
- scaf6: (embryonic stage 15, RNA in situ); (embryonic stage 13, RNA in situ); 2 more
- Sce: (embryonic stage 13, RNA in situ); (embryonic stage 16, RNA in situ); 2 more
- Scgalpha: (embryonic stage 13, RNA in situ); (embryonic stage 14, RNA in situ); 2 more
- Scgbeta: (embryonic stage 14, RNA in situ); (embryonic stage 13, RNA in situ); 2 more
- schlank (schlank): (embryonic stage 14, RNA in situ); (embryonic stage 15, immunohistochemistry) PMID:21907829; 10 more
- Scm: (embryonic stage 16, RNA in situ); (embryonic stage 14, RNA in situ); 2 more
- Scp2: (embryonic stage 16, RNA in situ); (embryonic stage 14, RNA in situ); 2 more
- Scr (Sex combs reduced): (embryonic stage, RNA in situ) PMID:16453653
- scra: (embryonic stage 13, RNA in situ); (embryonic stage 16, RNA in situ); 2 more
- scro: (embryonic stage 16, RNA in situ); (embryonic stage 13, RNA in situ); 7 more
- scrt: (embryonic stage 15, in situ reporter) PMID:28305845; (dorsal closure stage, in situ reporter) PMID:28305845; 9 more
- sd: (embryonic stage 14, RNA in situ); (embryonic stage 13, RNA in situ); 2 more
- Sdc: (embryonic stage 13, RNA in situ); (embryonic stage 14, RNA in situ); 2 more
- Sec13: (embryonic stage 16, RNA in situ); (embryonic stage 15, RNA in situ); 2 more
- Sec5: (embryonic stage 13, RNA in situ); (embryonic stage 16, RNA in situ); 2 more
- SecS: (embryonic stage 14, RNA in situ); (embryonic stage 16, RNA in situ); 2 more
- Sema1a: (embryonic stage 14, RNA in situ); (embryonic stage 16, RNA in situ); 2 more
- Sema2a: (embryonic stage 16, RNA in situ); (embryonic stage 15, RNA in situ); 2 more
- Septin1: (embryonic stage 16, RNA in situ); (embryonic stage 15, RNA in situ); 2 more
- Septin2 (Septin 2): (embryonic stage 16, RNA in situ); (embryonic stage 15, RNA in situ); 2 more
- Septin4 (Septin 4): (embryonic stage 15, RNA in situ); (embryonic stage 16, RNA in situ); 2 more
- seq: (embryonic stage 15, RNA in situ); (embryonic stage 13, RNA in situ); 2 more
- SerT (Serotonin transporter): (embryonic stage 14, RNA in situ); (embryonic stage 16, RNA in situ); 2 more
- Set (Set): (embryonic stage 16, RNA in situ); (embryonic stage 14, RNA in situ); 2 more
- SF2: (embryonic stage 15, RNA in situ); (embryonic stage 13, RNA in situ); 2 more
- Sf3a1: (embryonic stage 16, RNA in situ); (embryonic stage 15, RNA in situ); 2 more
- Sf3b5: (embryonic stage 13, RNA in situ); (embryonic stage 14, RNA in situ); 2 more
- Sf3b6: (embryonic stage 14, RNA in situ); (embryonic stage 15, RNA in situ); 2 more
- Sfmbt: (embryonic stage 16, RNA in situ); (embryonic stage 15, RNA in situ); 2 more
- Shal: (embryonic stage 16, RNA in situ); (embryonic stage 14, RNA in situ); 2 more
- Shc: (embryonic stage 13, RNA in situ); (embryonic stage 14, RNA in situ); 2 more
- shep: (embryonic stage 15, RNA in situ); (embryonic stage 13, RNA in situ); 2 more
- shv: (embryonic stage 15, RNA in situ); (embryonic stage 16, RNA in situ); 2 more
- sick: (embryonic stage 15, RNA in situ); (embryonic stage 14, RNA in situ); 2 more
- side-VII: (embryonic stage 14, RNA in situ); (embryonic stage 13, RNA in situ); 2 more
- Sidpn: (embryonic stage 15, RNA in situ); (embryonic stage 13, RNA in situ); 2 more
- sif (still life): (embryonic stage 17, RNA in situ) PMID:8999801
- sigmar: (embryonic stage 15, RNA in situ) PMID:25836674; (embryonic stage 11, RNA in situ) PMID:25836674; 8 more
- sip2: (embryonic stage 13, RNA in situ); (embryonic stage 16, RNA in situ); 2 more
- Six4: (embryonic stage 14, RNA in situ); (embryonic stage, RNA in situ) PMID:10381573; 3 more
- siz: (embryonic stage 15, RNA in situ); (embryonic stage 16, RNA in situ); 2 more
- skd: (embryonic stage 13, RNA in situ); (embryonic stage 16, RNA in situ); 2 more
- SKIP: (embryonic stage 13, RNA in situ); (embryonic stage 14, RNA in situ); 2 more
- skl: (embryonic stage 14, RNA in situ) PMID:11818064; (embryonic stage 16, RNA in situ); 7 more
- Skp2: (embryonic stage 13, RNA in situ); (embryonic stage 14, RNA in situ); 2 more
- sktl: (embryonic stage 14, RNA in situ); (embryonic stage 16, RNA in situ); 2 more
- Slbp: (embryonic stage 14, RNA in situ); (embryonic stage 13, RNA in situ); 2 more
- slim: (embryonic stage 14, RNA in situ); (embryonic stage 15, RNA in situ); 2 more
- slmb: (embryonic stage 13, RNA in situ); (embryonic stage 14, RNA in situ); 2 more
- slmo (slowmo): (embryonic stage 16, RNA in situ) PMID:14673704; (embryonic stage 17, RNA in situ) PMID:14673704
- slp2: (embryonic stage 14, RNA in situ); (embryonic stage 15, RNA in situ); 2 more
- sls: (embryonic stage 14, RNA in situ); (embryonic stage 15, RNA in situ); 2 more
- sm (smooth): (embryonic stage 16, RNA in situ); (embryonic stage 15, RNA in situ); 2 more
- SMC2: (embryonic stage 15, RNA in situ); (embryonic stage 13, RNA in situ); 2 more
- SmD1: (embryonic stage 14, RNA in situ); (embryonic stage 16, RNA in situ); 2 more
- smg: (embryonic stage 13, RNA in situ); (embryonic stage 15, RNA in situ); 2 more
- Smg5: (embryonic stage 16, RNA in situ); (embryonic stage 14, RNA in situ); 2 more
- smid: (embryonic stage 15, RNA in situ); (embryonic stage 13, RNA in situ); 2 more
- smog: (embryonic stage 15, RNA in situ); (embryonic stage 16, RNA in situ); 2 more
- Smox: (embryonic stage 13, RNA in situ); (embryonic stage 14, RNA in situ); 2 more
- sn: (embryonic stage 14, RNA in situ); (embryonic stage 15, RNA in situ); 2 more
- sna: (embryonic stage 16, RNA in situ); (embryonic stage 13, RNA in situ); 2 more
- snf: (embryonic stage 13, RNA in situ); (embryonic stage 15, RNA in situ); 2 more
- Snoo: (embryonic stage 16, RNA in situ); (embryonic stage 15, RNA in situ); 2 more
- sNPF-R: (embryonic stage 13, RNA in situ); (embryonic stage 17, RNA in situ) PMID:12887405; 4 more
- Snr1: (embryonic stage 14, western) PMID:7579694; (embryonic stage 16, western) PMID:7579694; 7 more
- snRNP-U1-70K: (embryonic stage 14, RNA in situ); (embryonic stage 16, RNA in situ); 2 more
- snRNP-U1-C (small ribonucleoprotein particle U1 subunit C): (embryonic stage 14, RNA in situ); (embryonic stage 16, RNA in situ); 2 more
- Snx1: (embryonic stage 13, RNA in situ); (embryonic stage 14, RNA in situ); 2 more
- sordd1: (embryonic stage 13, RNA in situ); (embryonic stage 15, RNA in situ); 2 more
- sov: (embryonic stage 14, RNA in situ); (embryonic stage 13, RNA in situ); 2 more
- Sox102F: (embryonic stage 15, RNA in situ); (embryonic stage 13, RNA in situ); 2 more
- Sox21b: (embryonic stage, transcript expression) PMID:11731252
- SoxN: (embryonic stage 14, RNA in situ); (embryonic stage 13, RNA in situ); 2 more
- Sp1: (embryonic stage 11, RNA in situ) PMID:20353601; (embryonic stage 10, RNA in situ) PMID:20353601
- SP1173: (embryonic stage 14, RNA in situ); (embryonic stage 13, RNA in situ); 2 more
- SP555: (embryonic stage 13, RNA in situ); (embryonic stage 16, RNA in situ); 2 more
- Spc105R (Spc105-related): (embryonic stage 16, RNA in situ); (embryonic stage 14, RNA in situ); 2 more
- spd-2: (embryonic stage 16, RNA in situ); (embryonic stage 15, RNA in situ); 2 more
- Spec2: (embryonic stage 16, RNA in situ); (embryonic stage 15, RNA in situ); 2 more
- speck: (embryonic stage 13, RNA in situ); (embryonic stage, RNA in situ) PMID:8901578; 3 more
- spen: (embryonic stage 14, RNA in situ); (embryonic stage 16, RNA in situ); 2 more
- spidey: (embryonic stage 14, RNA in situ); (embryonic stage 13, RNA in situ); 2 more
- spn-A: (embryonic stage 16, RNA in situ); (embryonic stage 15, RNA in situ); 2 more
- spn-B: (embryonic stage 13, RNA in situ); (embryonic stage 15, RNA in situ); 2 more
- Spred: (embryonic stage 13, RNA in situ); (embryonic stage 16, RNA in situ); 2 more
- Spt-I (Serine palmitoyltransferase subunit I): (embryonic stage 13, RNA in situ); (embryonic stage 15, RNA in situ); 2 more
- sqz: (embryonic stage 14, RNA in situ); (embryonic stage 16, RNA in situ); 2 more
- Src64B: (embryonic stage 15, RNA in situ); (embryonic stage 14, RNA in situ); 2 more
- Srp54: (embryonic stage 13, RNA in situ); (embryonic stage 15, RNA in situ); 2 more
- SRPK (SR Protein Kinase): (embryonic stage 13, RNA in situ); (embryonic stage 15, RNA in situ); 2 more
- Srrm1: (embryonic stage 12, RNA in situ) PMID:24907259; (embryonic stage 11, RNA in situ) PMID:24907259
- Srrm234: (embryonic stage 16, RNA in situ); (embryonic stage 13, RNA in situ); 2 more
- Sry-beta: (embryonic stage 14, RNA in situ); (embryonic stage 13, RNA in situ); 2 more
- Ssb-c31a: (embryonic stage 13, RNA in situ); (embryonic stage 16, RNA in situ); 2 more
- Ssdp (Sequence-specific single-stranded DNA-binding protein): (embryonic stage 13, RNA in situ); (embryonic stage 14, RNA in situ); 2 more
- ssp6: (embryonic stage 15, RNA in situ); (embryonic stage 14, RNA in situ); 2 more
- Ssrp: (embryonic stage 13, RNA in situ); (embryonic stage 15, RNA in situ); 2 more
- Stam: (embryonic stage 16, RNA in situ); (embryonic stage 14, RNA in situ); 2 more
- stan: (embryonic stage 14, RNA in situ); (embryonic stage 15, RNA in situ); 2 more
- stau: (embryonic stage 15, RNA in situ); (embryonic stage 16, RNA in situ); 2 more
- stg: (embryonic stage 16, RNA in situ); (embryonic stage 15, RNA in situ); 3 more
- sti (sticky): (embryonic stage 13, RNA in situ); (embryonic stage 14, RNA in situ); 2 more
- stmA: (embryonic stage, RNA in situ) PMID:9883579
- Stt3B: (embryonic stage 14, RNA in situ); (embryonic stage 13, RNA in situ); 2 more
- Su(H): (embryonic stage 16, RNA in situ); (embryonic stage 15, RNA in situ); 2 more
- su(Hw) (suppressor of Hairy wing): (embryonic stage 16, RNA in situ); (embryonic stage 13, RNA in situ); 2 more
- Su(P): (embryonic stage 15, RNA in situ); (embryonic stage 16, RNA in situ); 2 more
- Su(var)2-10: (embryonic stage 16, RNA in situ); (embryonic stage 14, RNA in situ); 2 more
- Su(var)2-HP2: (embryonic stage 14, RNA in situ); (embryonic stage 13, RNA in situ); 2 more
- Su(var)205: (embryonic stage 15, RNA in situ); (embryonic stage 16, RNA in situ); 2 more
- Su(var)3-7: (embryonic stage 14, RNA in situ); (embryonic stage 15, RNA in situ); 2 more
- Sulf1: (embryonic stage 15, RNA in situ); (embryonic stage 13, RNA in situ); 2 more
- svp: (embryonic stage 15, RNA in situ); (embryonic stage 16, RNA in situ); 2 more
- sw: (embryonic stage 13, RNA in situ); (embryonic stage 15, RNA in situ); 2 more
- Syn: (embryonic stage 14, RNA in situ); (embryonic stage 13, RNA in situ); 2 more
- Syn1: (embryonic stage 16, RNA in situ); (embryonic stage 14, RNA in situ); 2 more
- Syt1: (embryonic stage 15, RNA in situ); (embryonic stage 13, RNA in situ); 2 more
- Syt4: (embryonic stage 15, RNA in situ); (embryonic stage 13, RNA in situ); 2 more
- Syx1A: (embryonic stage 15, RNA in situ); (embryonic stage 16, RNA in situ); 2 more
- Syx6: (embryonic stage 15, RNA in situ); (embryonic stage 13, RNA in situ); 2 more
- Tab2: (embryonic stage 4, in situ reporter) PMID:17457927
- Taf1: (embryonic stage 13, RNA in situ); (embryonic stage 16, RNA in situ); 2 more
- Taf3: (embryonic stage 16, RNA in situ); (embryonic stage 14, RNA in situ); 2 more
- Tao: (embryonic stage 15, RNA in situ); (embryonic stage 16, RNA in situ); 2 more
- tap: (embryonic stage 14, RNA in situ); (embryonic stage 13, RNA in situ); 2 more
- tara: (embryonic stage 13, RNA in situ); (embryonic stage 15, RNA in situ); 2 more
- tau: (embryonic stage 17, immunohistochemistry) PMID:11578871; (embryonic stage 15, immunohistochemistry) PMID:11578871; 1 more
- TBC1d7: (embryonic stage 16, RNA in situ); (embryonic stage 13, RNA in situ); 2 more
- Tbcb: (embryonic stage 13, RNA in situ); (embryonic stage 15, RNA in situ); 2 more
- TBPH: (embryonic stage 13, RNA in situ); (embryonic stage 14, RNA in situ); 2 more
- Tdrd3: (embryonic stage 14, RNA in situ); (embryonic stage 13, RNA in situ); 2 more
- Teh2: (embryonic stage 13, RNA in situ); (embryonic stage 14, RNA in situ); 2 more
- TER94: (embryonic stage 16, RNA in situ); (embryonic stage 15, RNA in situ); 2 more
- Tet: (embryonic stage 13, RNA in situ); (embryonic stage 16, RNA in situ); 2 more
- tey: (embryonic stage 13, RNA in situ); (embryonic stage 15, RNA in situ); 2 more
- TfAP-2: (embryonic stage 13, RNA in situ); (embryonic stage 15, RNA in situ); 2 more
- TfIIS: (embryonic stage 15, RNA in situ); (embryonic stage 16, RNA in situ); 2 more
- tgo (tango): (embryonic stage 14, RNA in situ); (embryonic stage 15, RNA in situ); 2 more
- Tgs1: (embryonic stage 15, RNA in situ); (embryonic stage 13, RNA in situ); 2 more
- TH1: (embryonic stage 13, RNA in situ); (embryonic stage 16, RNA in situ); 2 more
- thoc7: (embryonic stage 13, RNA in situ); (embryonic stage 14, RNA in situ); 2 more
- Thor: (embryonic stage 14, RNA in situ); (embryonic stage 15, RNA in situ); 2 more
- thr (three rows): (embryonic stage 13, northern) PMID:8305737
- Tif-IA: (embryonic stage 14, RNA in situ); (embryonic stage 15, RNA in situ); 2 more
- tim: (embryonic stage 14, RNA in situ); (embryonic stage 15, RNA in situ); 8 more
- timeout: (embryonic stage 13, RNA in situ); (embryonic stage 15, RNA in situ); 2 more
- TkR99D: (embryonic stage 17, northern) PMID:1717263; (embryonic stage 16, northern) PMID:1717263; 2 more
- tll: (embryonic stage 11, in situ reporter) PMID:12835380; (embryonic stage 14, RNA in situ); 5 more
- Tm1: (embryonic stage 16, RNA in situ) PMID:7958428; (embryonic stage 16, RNA in situ); 12 more
- tmod: (embryonic stage 14, RNA in situ); (embryonic stage 16, RNA in situ); 2 more
- Tmtc3: (embryonic stage 14, RNA in situ); (embryonic stage 13, RNA in situ); 2 more
- Tmx3: (embryonic stage 13, RNA in situ); (embryonic stage 14, RNA in situ); 2 more
- tna: (embryonic stage 13, RNA in situ); (embryonic stage 16, RNA in situ); 2 more
- toc: (embryonic stage 15, RNA in situ); (embryonic stage 13, RNA in situ); 2 more
- Toll-6: (embryonic stage 13, RNA in situ); (embryonic stage 14, RNA in situ); 2 more
- Toll-7: (embryonic stage 13, RNA in situ); (embryonic stage 14, RNA in situ); 2 more
- Tom: (embryonic stage 14, RNA in situ) PMID:11044604
- Tom70: (embryonic stage 14, RNA in situ); (embryonic stage 16, RNA in situ); 2 more
- topi (matotopetli): (embryonic stage 14, RNA in situ); (embryonic stage 13, RNA in situ); 2 more
- tou: (embryonic stage 16, RNA in situ); (embryonic stage 13, RNA in situ); 2 more
- tow: (embryonic stage 15, RNA in situ); (embryonic stage 13, RNA in situ); 2 more
- toy: (embryonic stage 13, RNA in situ); (embryonic stage 13, RNA in situ) PMID:10198632; 7 more
- TP53INP: (embryonic stage 14, RNA in situ); (embryonic stage 15, RNA in situ) PMID:17672901; 3 more
- TppII: (embryonic stage 14, RNA in situ); (embryonic stage 13, RNA in situ); 2 more
- Traf4: (embryonic stage 14, RNA in situ); (embryonic stage 16, RNA in situ); 2 more
- tral: (embryonic stage 15, RNA in situ); (embryonic stage 14, RNA in situ); 2 more
- Trax: (embryonic stage 15, RNA in situ); (embryonic stage 14, RNA in situ); 2 more
- trbl: (embryonic stage 16, RNA in situ); (embryonic stage 13, RNA in situ); 2 more
- Tre1: (embryonic stage 14, RNA in situ); (embryonic stage 15, RNA in situ); 2 more
- trh: (embryonic stage 13, RNA in situ); (embryonic stage 16, RNA in situ); 2 more
- Trhn: (embryonic stage 16, RNA in situ); (embryonic stage 15, RNA in situ); 2 more
- Trim9: (embryonic stage 14, RNA in situ); (embryonic stage 16, RNA in situ); 2 more
- Trl: (embryonic stage 16, RNA in situ); (embryonic stage 15, RNA in situ); 2 more
- trn: (embryonic stage 14, RNA in situ); (embryonic stage 16, RNA in situ); 2 more
- trr: (embryonic stage 14, RNA in situ) PMID:10354481; (embryonic stage 15, RNA in situ) PMID:10354481; 3 more
- trx: (embryonic stage 15, RNA in situ); (embryonic stage 13, RNA in situ); 2 more
- Ts: (embryonic stage 14, RNA in situ); (embryonic stage 16, RNA in situ); 2 more
- Tsp2A: (embryonic stage 13, RNA in situ); (embryonic stage 14, RNA in situ); 2 more
- Tsp42Ee: (embryonic stage 16, RNA in situ); (embryonic stage 15, RNA in situ); 2 more
- Tsp42Ej: (embryonic stage 14, RNA in situ); (embryonic stage 15, RNA in situ); 2 more
- Tsp97E (Tetraspanin 97E): (embryonic stage 14, RNA in situ); (embryonic stage 16, RNA in situ); 2 more
- tsu: (embryonic stage 13, RNA in situ); (embryonic stage 15, RNA in situ); 2 more
- TTLL4B: (embryonic stage 13, RNA in situ); (embryonic stage 15, RNA in situ); 2 more
- TTLL5: (embryonic stage 15, RNA in situ); (embryonic stage 14, RNA in situ); 2 more
- tup: (embryonic stage 13, RNA in situ); (embryonic stage 14, RNA in situ); 10 more
- tutl: (embryonic stage 13, RNA in situ); (embryonic stage 16, RNA in situ); 2 more
- tweek: (embryonic stage 15, RNA in situ) PMID:19640479
- twit: (embryonic stage 16, RNA in situ); (embryonic stage 14, RNA in situ); 2 more
- twz: (embryonic stage 13, RNA in situ); (embryonic stage 15, RNA in situ); 2 more
- tyf: (embryonic stage 14, RNA in situ); (embryonic stage 16, RNA in situ); 2 more
- U2af38: (embryonic stage 14, RNA in situ); (embryonic stage 13, RNA in situ); 2 more
- Uba1: (embryonic stage 13, RNA in situ); (embryonic stage 14, RNA in situ); 2 more
- Uba2: (embryonic stage 13, RNA in situ); (embryonic stage 16, RNA in situ); 2 more
- Ubc2: (embryonic stage 15, RNA in situ); (embryonic stage 16, RNA in situ); 2 more
- Ubqn: (embryonic stage 13, RNA in situ); (embryonic stage 16, RNA in situ); 2 more
- Unc-115a: (embryonic stage 15, RNA in situ); (embryonic stage 14, RNA in situ); 2 more
- Unc-115b: (embryonic stage 15, RNA in situ); (embryonic stage 16, RNA in situ); 2 more
- uno: (embryonic stage 13, RNA in situ); (embryonic stage 15, RNA in situ); 2 more
- Unr: (embryonic stage 14, RNA in situ); (embryonic stage 16, RNA in situ); 2 more
- Usp12-46: (embryonic stage 14, RNA in situ); (embryonic stage 15, RNA in situ); 2 more
- Usp5 (Ubiquitin specific protease 5): (embryonic stage 15, RNA in situ); (embryonic stage 14, RNA in situ); 2 more
- Usp7: (embryonic stage 16, RNA in situ); (embryonic stage 14, RNA in situ); 2 more
- uzip: (embryonic stage 14, RNA in situ); (embryonic stage 16, RNA in situ); 2 more
- vap: (embryonic stage 13, RNA in situ); (embryonic stage 16, RNA in situ); 2 more
- Vav (Vav guanine nucleotide exchange factor): (embryonic stage 13, RNA in situ); (embryonic stage 16, RNA in situ); 2 more
- vg: (embryonic stage 13, RNA in situ); (embryonic stage 15, RNA in situ); 2 more
- Vha100-1: (embryonic stage 15, RNA in situ); (embryonic stage 13, RNA in situ); 2 more
- Vha44: (embryonic stage 16, RNA in situ); (embryonic stage 15, RNA in situ); 2 more
- Vha55: (embryonic stage 14, RNA in situ); (embryonic stage 13, RNA in situ); 2 more
- Vha68-1: (embryonic stage 16, RNA in situ); (embryonic stage 14, RNA in situ); 2 more
- VhaAC39-1: (embryonic stage 14, RNA in situ); (embryonic stage 15, RNA in situ); 2 more
- VhaAC45RP (VhaAC45-related protein): (embryonic stage 15, RNA in situ); (embryonic stage 14, RNA in situ); 2 more
- vir-1 (virus-induced RNA 1): (embryonic stage 14, RNA in situ); (embryonic stage 13, RNA in situ); 2 more
- vnd: (embryonic stage 15, RNA in situ); (embryonic stage 16, RNA in situ); 2 more
- Vps24: (embryonic stage 16, RNA in situ); (embryonic stage 14, RNA in situ); 2 more
- Vsx1: (embryonic stage 13, RNA in situ); (embryonic stage 15, RNA in situ); 2 more
- vtd: (embryonic stage 14, RNA in situ); (embryonic stage 14, northern) PMID:10854781; 9 more
- vvl (ventral veins lacking): (embryonic stage 14, immunohistochemistry) PMID:16326080; (embryonic stage 11, immunohistochemistry) PMID:16326080; 3 more
- wac: (embryonic stage 15, RNA in situ); (embryonic stage 13, RNA in situ); 2 more
- wake (wide awake): (embryonic stage 16, RNA in situ); (embryonic stage 13, RNA in situ); 2 more
- wde: (embryonic stage 13, RNA in situ); (embryonic stage 14, RNA in situ); 2 more
- wdn: (embryonic stage 15, RNA in situ); (embryonic stage 13, RNA in situ); 2 more
- Wdr33 (WD repeat domain 33): (embryonic stage 13, RNA in situ); (embryonic stage 16, RNA in situ); 2 more
- Wdr82: (embryonic stage 15, RNA in situ); (embryonic stage 13, RNA in situ); 2 more
- wds: (embryonic stage 13, RNA in situ); (embryonic stage 15, RNA in situ); 2 more
- wech: (embryonic stage 15, RNA in situ); (embryonic stage 16, RNA in situ); 2 more
- wgn: (embryonic stage 15, RNA in situ); (embryonic stage 16, RNA in situ); 2 more
- wls (wntless): (embryonic stage 15, RNA in situ); (embryonic stage 13, RNA in situ); 2 more
- wnd: (embryonic stage 15, RNA in situ); (embryonic stage 13, RNA in situ); 2 more
- Wnt10 (Wnt oncogene analog 10): (embryonic stage 15, RNA in situ) PMID:11335117; (embryonic stage 16, RNA in situ) PMID:11335117
- Wnt4 (Wnt oncogene analog 4): (embryonic stage 16, RNA in situ); (embryonic stage 15, RNA in situ); 2 more
- Wnt5: (embryonic stage 12, immunohistochemistry) PMID:7883074; (embryonic stage, RNA in situ) PMID:7883074
- woc: (embryonic stage 16, RNA in situ); (embryonic stage 13, RNA in situ); 5 more
- wor: (embryonic stage 17, RNA in situ) PMID:10562554; (embryonic stage 13, RNA in situ) PMID:15366015; 11 more
- wrapper: (embryonic stage 15, RNA in situ); (embryonic stage 13, RNA in situ); 4 more
- WRNexo: (embryonic stage 16, RNA in situ); (embryonic stage 15, RNA in situ); 2 more
- wry: (embryonic stage 13, RNA in situ); (embryonic stage 14, RNA in situ); 2 more
- wwk: (embryonic stage 13, RNA in situ); (embryonic stage 15, RNA in situ); 2 more
- x16: (embryonic stage 13, RNA in situ); (embryonic stage 15, RNA in situ) PMID:10640718; 5 more
- XNP: (embryonic stage 13, RNA in situ); (embryonic stage 16, RNA in situ); 2 more
- yellow-e3: (embryonic stage 13, RNA in situ); (embryonic stage 16, RNA in situ); 2 more
- yem: (embryonic stage 15, RNA in situ); (embryonic stage 14, RNA in situ); 2 more
- yemG9.5: (embryonic stage 16, RNA in situ) PMID:1699639; (embryonic stage 12, RNA in situ) PMID:1699639; 6 more
- yin: (embryonic stage 16, RNA in situ); (embryonic stage 15, RNA in situ); 2 more
- ZAP3: (embryonic stage 14, RNA in situ); (embryonic stage 16, RNA in situ); 2 more
- zf30C: (embryonic stage 13, RNA in situ); (embryonic stage 16, RNA in situ); 2 more
- zfh1: (embryonic stage 15, RNA in situ); (embryonic stage 14, RNA in situ); 2 more
- zfh2: (embryonic stage 15, RNA in situ); (embryonic stage 13, RNA in situ); 2 more
- Zif: (embryonic stage 14, RNA in situ); (embryonic stage 15, RNA in situ); 2 more
- zld: (embryonic stage 15, RNA in situ); (embryonic stage 13, RNA in situ); 4 more
- Zn72D: (embryonic stage 14, RNA in situ); (embryonic stage 16, RNA in situ); 2 more
- zyd: (embryonic stage 16, RNA in situ); (embryonic stage 13, RNA in situ); 2 more

Further genes annotated to more specific terms (50):
Gcna, gwl, CG4476, CG10702, prc, CG4854, rept, ZnT41F, slow, eya, rho, fd102C, insv, sv, cutlet, CG13318, edl, Set8, dsf, AstA, E(spl)m8-HLH, sle, Tsp, CG3630, comm2,
Sirup, E(spl)mgamma-HLH, CG12702, Antp, E(spl)m7-HLH, Nhe2, vn, Mdr65, so, CG11670, CG2310, CG17786, CG33158, Fas2, Gnf1, lab, Gs2, CycE, Faa, CG4829, spas, Cnb, ato, CG11426, CG32432

Structure: embryonic brain
Brain of the embryo, consisting of the protocerebrum, deutocerebrum and tritocerebrum (Urbach and Technau, 2003; Crews, 2019). It develops from the procephalic neurogenic region (Urbach and Technau, 2003).
Identifier: FBbt:00001060
Parent terms: is a supraesophageal ganglion; is a brain; is a anterior ectoderm derivative; part of presumptive embryonic/larval central nervous system
Child terms with annotated genes: embryonic supraesophageal neuromere (21); embryonic dorsal procephalic subperineural glial cell (1); embryonic central brain (268)
